# protein-arginine N-methyltransferase activity

Organism: Candida tropicalis MYA-3404
Source: Gene Ontology annotations
Aspect: molecular function
Evidence codes: IEA electronic annotation

Catalysis of the reaction: S-adenosyl-L-methionine + (protein)-arginine = S-adenosyl-L-homocysteine + (protein)-N-methyl-arginine.

Genes annotated directly (2):
- HMT1 (protein-arginine omega-N methyltransferase): enables, IEA
- RMT2 (protein-arginine N5-methyltransferase): enables, IEA

Identifier: GO:0016274
Synonyms: PRMT activity
Parent terms: is a protein methyltransferase activity; is a arginine N-methyltransferase activity
Child terms with annotated genes: protein-arginine omega-N monomethyltransferase activity (1); protein-arginine omega-N asymmetric methyltransferase activity (1)
